Organism: Drosophila melanogaster
Source: Alliance of Genome Resources disease annotations
Evidence codes: IEA electronic annotation

Associated genes (1):
- Top2 (Topoisomerase 2): implicated via orthology, IEA based on TOP2 (Sce), TOP2B (Hsa)

Further genes annotated to more specific terms (21):
- Tsp96F (Tetraspanin 96F)
- key (kenny)
- Pits (Protein interacting with Ttk69 and Sin3A)
- Catsup (Catecholamines up)
- Rel (Relish)
- Btk (Bruton tyrosine kinase)
- cindr (CIN85 and CD2AP related)
- RhoGEF2 (Rho guanine nucleotide exchange factor 2)
- Mvk (Mevalonate kinase)
- Pi3K21B (Pi3K21B)
- CG15529 (uncharacterized protein)
- Hasp (Hig-anchoring scaffold protein)
- Pkcdelta (Protein kinase C delta)
- Grp170 (Grp170 co-chaperone)
- Zir (Zizimin-related)
- Hrd3 (HMG-coA reductase degradation 3)
- rg (rugose)
- hop (hopscotch)
- Stat92E (Signal-transducer and activator of transcription protein at 92E)
- Sec61alpha (Sec61 alpha subunit)
- da (daughterless)

Disease: B cell deficiency
A primary immunnodeficiency disease that is caused by a lack of infection-fighting antibody producing B cells (immunoglobulins) or B cells that are not functioning properly.
Identifier: DOID:2115
Synonyms: B cell (antibody) deficiencies; immunoglobulin heavy chain deficiency; immunoglobulin heavy chain deletion
Parent terms: is a primary immunodeficiency disease
Child terms with annotated genes: immunodeficiency 62 (1); immunodeficiency 61 (1); agammaglobulinemia (15); hyperimmunoglobulin syndrome (5); selective immunoglobulin deficiency disease (5)
